Organism: Homo sapiens
Source: Human Phenotype Ontology gene annotations

Genes with this phenotype in their diseases (21):
- FGD1 (FYVE, RhoGEF and PH domain containing 1): Aarskog-Scott syndrome, X-linked (OMIM:305400, 9/14)
- SYT1 (synaptotagmin 1): Infantile hypotonia-oculomotor anomalies-hyperkinetic movements-developmental delay syndrome (ORPHA:522077, occasional)
- ALX3 (ALX homeobox 3): frontorhiny (OMIM:136760); Frontorhiny (ORPHA:391474, frequent)
- ALX1 (ALX homeobox 1): Frontonasal dysplasia-severe microphthalmia-severe facial clefting syndrome (ORPHA:306542, frequent)
- LRP2 (LDL receptor related protein 2): Donnai-Barrow syndrome (ORPHA:2143, very frequent)
- SATB1 (SATB homeobox 1): KOHLSCHUTTER-TONZ SYNDROME-LIKE (OMIM:619229, 2/25)
- EFNB1 (ephrin B1): craniofrontonasal syndrome (OMIM:304110); Craniofrontonasal dysplasia (ORPHA:1520, frequent)
- SPECC1L (sperm antigen with calponin homology and coiled-coil domains 1 like): Teebi hypertelorism syndrome 1 (OMIM:145420); SPECC1L-related hypertelorism syndrome (ORPHA:1519, frequent)
- TWIST1 (twist family bHLH transcription factor 1): Sweeney-Cox syndrome (OMIM:617746, 1/2)
- ATP6V1B2 (ATPase H+ transporting V1 subunit B2): Zimmermann-Laband syndrome 2 (OMIM:616455, 1/2)
- GDF11 (growth differentiation factor 11): vertebral hypersegmentation and orofacial anomalies (OMIM:619122, 1/5)
- DHX30 (DExH-box helicase 30): neurodevelopmental disorder with severe motor impairment and absent language (OMIM:617804, 1/12)
- MID1 (midline 1): X-linked Opitz G/BBB syndrome (OMIM:300000, 2/7); Opitz GBBB syndrome (ORPHA:2745, frequent)
- RERE (arginine-glutamic acid dipeptide repeats): neurodevelopmental disorder with or without anomalies of the brain, eye, or heart (OMIM:616975, 1/10)
- SLC35C1 (solute carrier family 35 member C1): leukocyte adhesion deficiency type II (OMIM:266265, 2/2)
- FLNA (filamin A): otopalatodigital syndrome type 2 (OMIM:304120, 1/1)
- DEAF1 (DEAF1 transcription factor): intellectual disability, autosomal dominant 24 (OMIM:615828, 1/4)
- PIGB (phosphatidylinositol glycan anchor biosynthesis class B): acrofrontofacionasal dysostosis 1 (OMIM:201180, occasional)
- HEATR3 (HEAT repeat containing 3): Diamond-Blackfan anemia 21 (OMIM:620072, 1/6)
- MED16 (mediator complex subunit 16): Guillouet-Gordon syndrome (OMIM:621220, 1/3)
- EBF3 (EBF transcription factor 3): Distal deletion 10q syndrome (ORPHA:96148, very rare)

Phenotype: Widow's peak
Frontal hairline with bilateral arcs to a low point in the midline of the forehead.
Identifier: HP:0000349
Synonyms: Hairline peak; Hairline point; Pointed frontal hairline; Pointed hairline at front of head; V-shaped frontal hairline
Parent terms: is a High anterior hairline
